# Sm-like protein family complex

Organism: Schizosaccharomyces pombe
Source: Gene Ontology annotations
Aspect: cellular component
Evidence codes: IBA biological aspect of ancestor

A protein complex containing members of the Like-Sm family of proteins, which includes both the Sm proteins and the Lsm proteins, and which generally form hexameric or heptameric ring structures which bind to RNA. While some of these ring complexes may form independently of RNA, many only form in association with their target RNA. In addition to Lsm-family proteins, many of these complexes contain additional protein members. Members of this family of complexes include the snRNPs which comprise the majority of the spliceosome. Others are involved in the 5' to 3' degradation pathways of mRNAs in the cytoplasm and of unspliced transcripts in the nucleus, as well as other diverse roles.

Genes annotated directly (1):
- gem7 (protein Gem7): part of, IBA

Further genes annotated to more specific terms (68):
prp39 cxr1 sap61 lsm8 gem8 sap10 prp40 usp108 sap14 smd1 smn1 snu23 prp31 lsm3 saf5 SPOM_SPBC11C11.01 gem6 prp24 snu66 uap2 ubp10 SPOM_SPAC22E12.02 prp10 dim1 lsm6
spp42 lsm4 cwf29 prp1 prp12 smg1 sap114 yip12 smd3 luc7 spf38 lsm1 prp3 sap49 usp101 prp18 ini1 rna4 smb1 prp28 cwf10 smf1 msl1 usp103 aar2
lea1 lsm2 lsm5 prp38 snp27 lsm7 brr2 usp109 usp102 sap145 yip11 sme1 prp2 usp107 snu13 sap62 smd2 lin1

Identifier: GO:0120114
Parent terms: is a protein-containing complex
Child terms with annotated genes: small nuclear ribonucleoprotein complex (61); SMN complex (6); pICln-Sm protein complex (5); SMN-Sm protein complex (9); Lsm2-8 complex (7); Lsm1-7-Pat1 complex (7)
